# peroxisome biogenesis disorder 1A (Zellweger)

Organism: Homo sapiens
Source: GenCC gene-disease validity submissions

Genes (1):
- PEX1 (peroxisomal biogenesis factor 1): definitive (autosomal recessive, Ambry Genetics); definitive (autosomal recessive, Myriad Women's Health)

Identifier: MONDO:0008953
